Compound: meprednisone
Species: Homo sapiens
Database: DSigDB
Evidence: approved drug, PubChem bioassay activity

Targets (2):
- AR (androgen receptor): Ratio Potency (uM) 0.00495824 uM; Potency 0.0054 uM; Potency 14.9601 uM
- NR3C1 (nuclear receptor subfamily 3 group C member 1): Potency 2.1314 uM
